Bidirectional ventricular tachycardia
Homo sapiens, Human Phenotype Ontology gene annotations

Bidirectional ventricular tachycardia (BDVT) is a regular ventricular tachyarrhythmia (VT) with two different QRS morphologies alternating at a rate typically between 140 and 180 bpm.

Identifier: HP:0034040
Parent terms: is a Ventricular tachycardia

Genes with this phenotype in their diseases (4):
- TECRL (trans-2,3-enoyl-CoA reductase like): catecholaminergic polymorphic ventricular tachycardia 3 (OMIM:614021, 1/1)
- CASQ2 (calsequestrin 2): catecholaminergic polymorphic ventricular tachycardia 1 (OMIM:604772, 4/4)
- RYR2 (ryanodine receptor 2): catecholaminergic polymorphic ventricular tachycardia 1 (OMIM:604772, 4/4)
- TRDN (triadin): catecholaminergic polymorphic ventricular tachycardia 1 (OMIM:604772, 4/4)
